GO term: macropinocytosis
Species: Canis lupus familiaris
Database: Gene Ontology annotations
Description: An endocytosis process that results in the uptake of liquid material by cells from their external environment by the 'ruffling' of the cell membrane to form heterogeneously sized intracellular vesicles called macropinosomes, which can be up to 5 micrometers in size.
Identifier: GO:0044351
Parent terms: is a pinocytosis
Aspect: biological process
Evidence codes: IEA electronic annotation

Genes annotated directly: involved in, IEA (5):
CARMIL1, DOCK2, MAPKAPK2, MAPKAPK3, PYCARD
